positive regulation of nephron tubule epithelial cell differentiation
Sus scrofa, Gene Ontology annotations

Any process that activates or increases the frequency, rate or extent of nephron tubule epithelial cell differentiation.

Identifier: GO:2000768
Parent terms: is a positive regulation of epithelial cell differentiation; is a regulation of nephron tubule epithelial cell differentiation
Regulates: positively regulates nephron tubule epithelial cell differentiation
Aspect: biological process
Evidence codes: IEA electronic annotation

Genes annotated directly (3):
- CD24: involved in, IEA
- LHX1 (LIM homeobox 1): involved in, IEA
- PROM1 (prominin 1): involved in, IEA
